microRNA set: CTD-2227C6.2
Species: Homo sapiens
Database: miEAA, NPInter mature

microRNAs (1):
- hsa-miR-106a-3p
